Organism: Rattus norvegicus
Source: Gene Ontology annotations
Aspect: molecular function
Evidence codes: IBA biological aspect of ancestor; IDA direct assay; IEA electronic annotation; ISO sequence orthology; ISS sequence or structural similarity

Genes annotated directly (3):
- Ptgr1 (prostaglandin reductase 1): enables, IDA PMID:11524419; IEA; ISS; IBA; 1 more
- Ptgr2 (prostaglandin reductase 2): enables, IEA; ISS; IBA; ISO
- Ptgr3 (prostaglandin reductase 3): enables, IEA; IBA; ISO

GO term: 15-oxoprostaglandin 13-reductase [NAD(P)+] activity
Catalysis of the reaction: 13,14-dihydro-15-oxo-prostaglandin E2 + NAD(P)+ = 15-oxoprostaglandin E2 + H+ + NAD(P)H.
Identifier: GO:0047522
Synonyms: (5Z)-(15S)-11alpha-hydroxy-9,15-dioxoprostanoate:NAD(P)+ delta13-oxidoreductase activity; 15-oxo-Delta(13)-prostaglandin reductase activity; 15-oxoprostaglandin 13-oxidase [NAD(P)+] activity; 15-oxoprostaglandin 13-oxidase activity
Parent terms: is a oxidoreductase activity, acting on the CH-CH group of donors, NAD or NADP as acceptor
